Organism: Rattus norvegicus
Source: Gene Ontology annotations
Aspect: cellular component
Evidence codes: IBA biological aspect of ancestor; IDA direct assay; IEA electronic annotation; ISO sequence orthology; ISS sequence or structural similarity

Genes annotated directly (5):
- Rpa2 (replication protein A2): colocalizes with, ISS | is active in, IBA | located in, ISO
- Nbn (nibrin): is active in, ISS; ISO | located in, IEA; ISO
- Terf2 (telomeric repeat binding factor 2): is active in, ISO | located in, IEA; ISO
- Dclre1b (DNA cross-link repair 1B): is active in, IBA | located in, ISS; IEA; ISO
- Hnrnpa2b1 (heterogeneous nuclear ribonucleoprotein A2/B1): located in, IDA PMID:23184978

Genes annotated directly: located in, IEA; ISO (40):
- Acd (ACD, shelterin complex subunit and telomerase recruitment factor)
- Brca2 (BRCA2, DNA repair associated)
- Chd4 (chromodomain helicase DNA binding protein 4)
- Ctc1 (CST telomere replication complex component 1)
- Dmc1 (DNA meiotic recombinase 1)
- Eme2 (essential meiotic structure-specific endonuclease subunit 2)
- Ezh2 (enhancer of zeste 2 polycomb repressive complex 2 subunit)
- Gatad2b (GATA zinc finger domain containing 2B)
- Hmbox1 (homeobox containing 1)
- Lrwd1 (leucine-rich repeats and WD repeat domain containing 1)
- Mre11 (MRE11 double strand break repair nuclease)
- Mta2 (metastasis associated 1 family, member 2)
- Mus81 (MUS81 structure-specific endonuclease subunit)
- Nabp1 (nucleic acid binding protein 1)
- Nabp2 (nucleic acid binding protein 2)
- Pif1 (PIF1 5'-to-3' DNA helicase)
- Pinx1 (PIN2/TERF1 interacting, telomerase inhibitor 1)
- Pml (PML nuclear body scaffold)
- Pot1 (protection of telomeres 1)
- Rad50 (RAD50 double strand break repair protein)
- Rad51d (RAD51 paralog D)
- Rbbp7 (RB binding protein 7, chromatin remodeling factor)
- Rif1 (replication timing regulatory factor 1)
- Rtel1 (regulator of telomere elongation helicase 1)
- Smc5 (structural maintenance of chromosomes 5)
- Smc6 (structural maintenance of chromosomes 6)
- Spo11 (SPO11 initiator of meiotic double strand breaks)
- Sun1 (Sad1 and UNC84 domain containing 1)
- Sun2 (Sad1 and UNC84 domain containing 2)
- Ten1 (TEN1 subunit of CST complex)
- Terb1 (telomere repeat binding bouquet formation protein 1)
- Terb2 (telomere repeat binding bouquet formation protein 2)
- Terf1 (telomeric repeat binding factor 1)
- Tert (telomerase reverse transcriptase)
- Tfip11 (tuftelin interacting protein 11)
- Tnks (tankyrase)
- Upf1 (UPF1, RNA helicase and ATPase)
- Wrn (WRN RecQ like helicase)
- Zbtb48 (zinc finger and BTB domain containing 48)
- Zfp827 (zinc finger protein 827)

Genes annotated directly: located in, ISO (63):
Alyref Atm Cbx1 Cbx5 Cdk2 Chek1 Chek2 Ercc1 Ercc4 Ezh1 Fbxo47 Gar1 H2ac1 H2ac10 H2ac12 H2ac18 H2ac20 H2ac21 H2ac23 H2ac25 H2ac4 H2aj H2ax H3f3a H3f3b
H3f3l1 Hdac2 Hist1h2ac Hist1h2af Hist1h2ah Hist1h2ai hist1h2ail2 Hist1h2al1 Hist1h2an Hist2h2aa2 Kash5 Kdm1a LOC100910554 Lrif1 Men1 Nlrp2 Orc1 Orc4 Pold1 Ppp1cb Rad51 Rbbp4 Rbbp4l1 Recql4 Spdya
Terc Thoc1 Thoc3 Thoc5 Thoc6 Tinf2 Tox4 Tp53bp1 Xrcc1 Xrcc4 Xrcc5 Zbtb10 Zfp524

Genes annotated directly: located in, IEA (13):
Pot1b, Smg6, Tep1, Wrap53, Nsmce4a, Nsmce1, Tnks2, Sirt6, Daxx, Eid3, Hat1, Get4, Sirt1

Genes annotated directly: located in, ISS; IEA; ISO (7):
- Rnf8 (ring finger protein 8)
- Majin (membrane anchored junction protein)
- Nsmce2 (NSE2 SUMO ligase component of SMC5/6 complex)
- Terf2ip (TERF2 interacting protein)
- Atrx (ATRX, chromatin remodeler)
- Dhx36 (DEAH-box helicase 36)
- Stn1 (STN1 subunit of CST complex)

Genes annotated directly: colocalizes with, IEA | located in, ISO (14):
Wdr82 Slx4 Wrnip1 Smchd1 Thoc7 Ppp1ca Ppp1cc Thoc2 Ppp1r10 Orc2 Polr2b Blm Rad17 Fen1

GO term: chromosome, telomeric region
The end of a linear chromosome, required for the integrity and maintenance of the end. A chromosome telomere usually includes a region of telomerase-encoded repeats the length of which rarely exceeds 20 bp each and that permits the formation of a telomeric loop (T-loop). The telomeric repeat region is usually preceded by a sub-telomeric region that is gene-poor but rich in repetitive elements. Some telomeres only consist of the latter part (for eg. D. melanogaster telomeres).
Identifier: GO:0000781
Parent terms: is a chromosomal region
Child terms with annotated genes: chromosome, subtelomeric region (2); chromosome, telomeric repeat region (13)
